Organism: Homo sapiens
Source: Enrichr library Reactome 2022
Set type: genes taking part in a curated pathway
Resource: https://reactome.org/download-data

Genes (112):
AAAS, ARPP19, BANF1, BLZF1, CCNB1, CCNB2, CDK1, CNEP1R1, CTDNEP1, EMD, ENSA, GOLGA2, GORASP1, GORASP2, H2AB1, H2AC14, H2AC19, H2AC20, H2AC4, H2AC6, H2AC7, H2AJ, H2AX, H2AZ1, H2AZ2,
H2BC1, H2BC11, H2BC12, H2BC12L, H2BC13, H2BC14, H2BC15, H2BC17, H2BC21, H2BC26, H2BC3, H2BC4, H2BC5, H2BC9, H3-3B, H3-4, H3C13, H3C7, H4C15, KMT5A, LEMD2, LEMD3, LMNA, LMNB1, LPIN1,
LPIN2, LPIN3, MAPK1, MAPK3, MASTL, MCPH1, NCAPD3, NCAPG2, NCAPH2, NDC1, NEK6, NEK7, NEK9, NUMA1, NUP107, NUP133, NUP153, NUP155, NUP160, NUP188, NUP205, NUP210, NUP214, NUP35, NUP37,
NUP42, NUP43, NUP50, NUP54, NUP58, NUP62, NUP85, NUP88, NUP93, NUP98, PHF8, PLK1, POM121, POM121C, PPP2CA, PPP2CB, PPP2R1A, PPP2R1B, PPP2R2D, PRKCA, PRKCB, RAB1A, RAB1B, RAB2A, RAB33B,
RANBP2, RB1, RNASE7, SEC13, SEH1L, SET, SMC4, TMPO, TPR, USO1, VRK1, VRK2

Gene set: Mitotic Prophase R-HSA-68875
